Organism: Mus musculus
Source: miEAA, miRTarBase mature

microRNAs (2):
mmu-miR-3965 mmu-miR-692

microRNA set: Dsg1a
